Abnormal Long-Term Spatial Reference Memory MP:0008432
Mus musculus, Enrichr library MGI Mammalian Phenotype Level 4 2024

Set type: genes associated with a phenotype
Resource: http://www.informatics.jax.org/

Genes (34):
- Adcy3 (adenylate cyclase 3)
- Arid1b (AT-rich interaction domain 1B)
- Asic1 (acid-sensing ion channel 1)
- Avpr1a (arginine vasopressin receptor 1A)
- Cacna1b (calcium channel, voltage-dependent, N type, alpha 1B subunit)
- Caskin1 (CASK interacting protein 1)
- CCL18
- Ccr5 (C-C motif chemokine receptor 5)
- Crbn (cereblon)
- Dcaf11 (DDB1 and CUL4 associated factor 11)
- Dgkb (diacylglycerol kinase, beta)
- Dyrk1a (dual-specificity tyrosine phosphorylation regulated kinase 1a)
- Gabbr2 (gamma-aminobutyric acid type B receptor subunit 2)
- Gnb1 (guanine nucleotide binding protein (G protein), beta 1)
- Gria1 (glutamate receptor, ionotropic, AMPA1 (alpha 1))
- Grn (granulin)
- Homer1 (homer scaffolding protein 1)
- Idua (iduronidase, alpha-L)
- Mtnr1b (melatonin receptor 1B)
- Nexmif (neurite extension and migration factor)
- Nfix (nuclear factor I/X)
- Ntan1 (N-terminal Asn amidase)
- Pak3 (p21 (RAC1) activated kinase 3)
- Pdzd8 (PDZ domain containing 8)
- Rasgrf1 (RAS protein-specific guanine nucleotide-releasing factor 1)
- Scn1a (sodium channel, voltage-gated, type I, alpha)
- Shank1 (SH3 and multiple ankyrin repeat domains 1)
- Sipa1l2 (signal-induced proliferation-associated 1 like 2)
- Srr (serine racemase)
- Tcf4 (transcription factor 4)
- Tlr3 (toll-like receptor 3)
- Tmem35a (transmembrane protein 35A)
- Tnf (tumor necrosis factor)
- Vrk3 (vaccinia related kinase 3)
